ectopia lentis with ectopia of pupil
Danio rerio, Alliance of Genome Resources disease annotations

An eye disease characterized by displacement of the lenses and the pupils in association with other ocular anomalies that has material basis in homozygous or compound heterozygous mutation mutation in the ADAMTSL4 gene on chromosome 1q21.2.

Identifier: DOID:0111648
Synonyms: ectopia lentis et pupillae
Parent terms: is a autosomal recessive disease; is a pupil disease; is a Ectopia Lentis
Evidence codes: IEA electronic annotation; TAS traceable author statement

Associated genes (1):
- adamtsl4 (ADAMTS like 4): implicated, TAS (ucl6) PMID:40784650 | implicated via orthology, IEA based on ADAMTSL4 (Hsa)
